# adult fruitless aSP-k (male) neuron

Organism: Drosophila melanogaster
Source: Alliance of Genome Resources curated wild-type expression

Adult fruitless neuron of the male with its cell body lateral to the lateral horn, dendritic arborization in the lateral horn and axonal projections to the lateral protocerebral complex (Yu et al., 2010). There are approximately 29 of these cells per hemisphere (Cachero et al., 2010).

Genes expressed here (1):
- fru (fruitless): (adult stage, immunohistochemistry) PMID:24440391; (adult stage, in situ reporter) PMID:18786359; 1 more

Identifier: FBbt:00110607
Synonyms: adult male fruitless aSP8 neuron; male aSP-k neuron; male aSP3c neuron; male LC1 neuron
Parent terms: is a adult fruitless aSP-k neuron; part of male organism
